microRNA set: NONHSAG015007
Species: Homo sapiens
Database: miEAA, NPInter mature

microRNAs (9):
- hsa-miR-455-3p
- hsa-miR-382-5p
- hsa-miR-200a-5p
- hsa-miR-181b-3p
- hsa-miR-141-3p
- hsa-miR-506-3p
- hsa-miR-136-3p
- hsa-miR-4262
- hsa-miR-493-5p
